Compound: KuFal194
Species: Homo sapiens
Database: Probes & Drugs

Targets (6):
- CLK1 (CDC like kinase 1): biochemical pActivity 8.21; cellular pActivity 6.64
- DYRK1B (dual specificity tyrosine phosphorylation regulated kinase 1B): biochemical pActivity 6.22; cellular pActivity 6.74
- DYRK1A (dual specificity tyrosine phosphorylation regulated kinase 1A): biochemical pActivity 8.22; cellular pActivity 6.3
- CLK4 (CDC like kinase 4): biochemical pActivity 6.68; cellular pActivity 6.5
- CLK2 (CDC like kinase 2): biochemical pActivity 5.26; cellular pActivity 5.29
- GSK3B (glycogen synthase kinase 3 beta): biochemical pActivity 6.32
